GO term: acetylpyruvate hydrolase activity
Species: Pseudomonas aeruginosa PAO1
Database: Gene Ontology annotations
Description: Catalysis of the reaction: acetylpyruvate + H2O = acetate + H+ + pyruvate.
Identifier: GO:0018773
Parent terms: is a hydrolase activity, acting on carbon-carbon bonds, in ketonic substances
Aspect: molecular function
Evidence codes: IBA biological aspect of ancestor

Genes annotated directly (2):
- PA0318 (hypothetical protein): enables, IBA
- PA2471 (hypothetical protein): enables, IBA
